# protein tyrosine phosphatase activator activity

Organism: Mus musculus
Source: Gene Ontology annotations
Aspect: molecular function
Evidence codes: IBA biological aspect of ancestor; IEA electronic annotation; IMP mutant phenotype; ISO sequence orthology; ISS sequence or structural similarity

Binds to and increases the activity of a phosphotyrosine phosphatase, an enzyme which catalyzes of the removal of a phosphate group from a tyrosyl phenolic group of a protein.

Genes annotated directly (5):
- Cd33 (CD33 molecule): enables, ISO
- Igfbp3 (insulin-like growth factor binding protein 3): enables, ISS; IEA; ISO
- Ptpa (protein phosphatase 2 protein activator): enables, ISS; IBA; IEA; ISO
- Siglech (sialic acid binding Ig-like lectin H): enables, ISO
- Slc39a10 (solute carrier family 39 (zinc transporter), member 10): enables, IMP (has input Ptprc) PMID:25074919

Identifier: GO:0008160
Parent terms: is a protein phosphatase activator activity
